GO term: negative regulation of hepatocyte growth factor production
Species: Gallus gallus
Database: Gene Ontology annotations
Description: Any process that stops, prevents, or reduces the frequency, rate, or extent of hepatocyte growth factor production.
Identifier: GO:0032686
Synonyms: down regulation of hepatocyte growth factor production; down-regulation of hepatocyte growth factor production; downregulation of hepatocyte growth factor production; negative regulation of HGF production; negative regulation of scatter factor production
Parent terms: is a negative regulation of cytokine production; is a regulation of hepatocyte growth factor production; is a negative regulation of protein metabolic process
Regulates: negatively regulates hepatocyte growth factor production
Aspect: biological process
Evidence codes: IEA electronic annotation; ISS sequence or structural similarity

Genes annotated directly (1):
- INHBB (inhibin beta B subunit): involved in, ISS; IEA
